polymerization
Homo sapiens, Harmonizome dataset Phosphosite Textmining Biological Term Annotations

Set type: biological term
Association: protein-biological term associations by occurrence of biological term in abstracts of publications describing phosphosite on protein
Measurement: association by text-mining

Genes (101):
ABI1, ABL1, ADD1, ADD2, AKT1, ANXA1, AQP9, BCAR1, BCL10, BORA, CALD1, CD247, CDK1, CDK5, CFL1, CORO1C, CRK, CSF1R, CTTN, CUL5, DAPP1, DCX, DEF6, DIAPH3, EPB41,
ERMN, EVL, EZR, FHOD1, FLNA, GAP43, GP1BB, GSK3A, GSK3B, GSN, HSPB1, IGF2BP1, IRS1, ITGB1, ITGB3, KDR, LASP1, LAT, LCK, LCP1, LCP2, LIMK1, MAP2K2, MAPK1, MAPK3,
MAPT, MARK1, MARK2, MSN, MYL12B, MYLK, MYO6, NCKIPSD, NDC80, NET1, NF2, NOS3, NPHS1, PACSIN1, PECAM1, PFN1, PHACTR3, PICK1, PLCG1, POLM, PPP1R12A, PRKCQ, PTK2, PTK2B, PXN,
RDX, RHOA, RPS6KA1, RPS6KB1, SDCBP, SOX9, SPTA1, SRC, SSH1, STAT5A, STMN1, STMN2, SYN1, SYN2, SYN3, TAGLN2, TBCB, VASP, VAV1, VCL, WAS, WASF1, WASF2, WASL, WIPF1,
ZAP70
